Compound: IRAMPANEL
Species: Homo sapiens
Database: DGIdb

Targets (14):
- GRIA2 (glutamate ionotropic receptor AMPA type subunit 2): inhibitor; ChEMBL
- GRIA1 (glutamate ionotropic receptor AMPA type subunit 1): inhibitor; ChEMBL
- SCN3A (sodium voltage-gated channel alpha subunit 3): blocker; ChEMBL
- SCN11A (sodium voltage-gated channel alpha subunit 11): blocker; ChEMBL
- GRIA4 (glutamate ionotropic receptor AMPA type subunit 4): inhibitor; ChEMBL
- SCN7A (sodium voltage-gated channel alpha subunit 7): blocker; ChEMBL
- SCN10A (sodium voltage-gated channel alpha subunit 10): blocker; ChEMBL
- SCN9A (sodium voltage-gated channel alpha subunit 9): blocker; ChEMBL
- SCN8A (sodium voltage-gated channel alpha subunit 8): blocker; ChEMBL
- SCN4A (sodium voltage-gated channel alpha subunit 4): blocker; ChEMBL
- SCN5A (sodium voltage-gated channel alpha subunit 5): blocker; ChEMBL
- SCN2A (sodium voltage-gated channel alpha subunit 2): blocker; ChEMBL
- GRIA3 (glutamate ionotropic receptor AMPA type subunit 3): inhibitor; ChEMBL
- SCN1A (sodium voltage-gated channel alpha subunit 1): blocker; ChEMBL
